Organism: Mus musculus
Source: Enrichr library Allen Brain Atlas 10x scRNA 2021
Set type: marker genes of a cell type
Resource: https://portal.brain-map.org/

Up-regulated or higher (50):
Dnajc17, Gm48678, Mettl15, Gar1, Dek, Mad1l1, Gpat3, Gm44511, Gm28153, Tfdp1, Pak6, Gm20275, Tatdn1, Peli1, Actn4, GM26518, Rgs2, Rpl41, Ano10, Vps8, Pdp1, Rps6ka2, Fndc9, Dlk2, Bc1,
Dgcr6, Cfap74, Cap1, Brip1os, Pdzd2, Stau1, Gadd45g, GM26904, Gm26916, Larp7, Safb, mt-Atp8, Nr4a1, Eif3j2, Pabpc4, Gm8186, Junb, Pitpnm2, Actn1, Pabpc1, Btaf1, Myo10, Nefm, Gm12709, Amd2

Down-regulated or lower (93):
- Cend1 (cell cycle exit and neuronal differentiation 1)
- Nalcn (sodium leak channel, non-selective)
- Rpl10a (ribosomal protein L10A)
- Reps2 (RALBP1 associated Eps domain containing protein 2)
- Dnaaf9 (dynein axonemal assembly factor 9)
- Reep1 (receptor accessory protein 1)
- Rps6 (ribosomal protein S6)
- Rpl11 (ribosomal protein L11)
- Bri3 (brain protein I3)
- Spop (speckle-type BTB/POZ protein)
- Rpl3 (ribosomal protein L3)
- Kif5a (kinesin family member 5A)
- Rpl30 (ribosomal protein L30)
- Csrnp3 (cysteine-serine-rich nuclear protein 3)
- Rpl28 (ribosomal protein L28)
- Gm10036 (predicted gene 10036)
- Gm4131 (predicted gene 4131)
- St6galnac5 (ST6 (alpha-N-acetyl-neuraminyl-2,3-beta-galactosyl-1,3)-N-acetylgalactosaminide alpha-2,6-sialyltransferase 5)
- Rps10 (ribosomal protein S10)
- Hspa4l (heat shock protein 4 like)
- Aig1 (androgen-induced 1)
- Sorbs1 (sorbin and SH3 domain containing 1)
- Gm9493 (predicted gene 9493)
- Peg3 (paternally expressed 3)
- Frmd4a (FERM domain containing 4A)
- Slc38a1 (solute carrier family 38, member 1)
- Smim10l1 (small integral membrane protein 10 like 1)
- Ndufb5 (NADH:ubiquinone oxidoreductase subunit B5)
- Atp6v1g1 (ATPase, H+ transporting, lysosomal V1 subunit G1)
- Taf1c (TATA-box binding protein associated factor, RNA polymerase I, C)
- Stag2 (STAG2 cohesin complex component)
- Camta1 (calmodulin binding transcription activator 1)
- Rab39a (RAB39A, member RAS oncogene family)
- Mzt1 (mitotic spindle organizing protein 1)
- Castor2 (cytosolic arginine sensor for mTORC1 subunit 2)
- Rpl7 (ribosomal protein L7)
- Rpl5 (ribosomal protein L5)
- Dscam (DS cell adhesion molecule)
- Tmsb10 (thymosin beta 10)
- Rap1gds1 (RAP1, GTP-GDP dissociation stimulator 1)
- Rpl18 (ribosomal protein L18)
- Slc24a5 (solute carrier family 24, member 5)
- Agbl4 (ATP/GTP binding protein-like 4)
- Rps7 (ribosomal protein S7)
- Dst (dystonin)
- Rpl7a-ps5 (ribosomal protein L7A, pseudogene 5)
- Spaca7b (sperm acrosome associated 7B)
- Prickle1 (prickle planar cell polarity protein 1)
- Rsrp1 (arginine/serine rich protein 1)
- Pfdn5 (prefoldin 5)
- Tspyl4 (TSPY-like 4)
- Elavl4 (ELAV like RNA binding protein 4)
- Oip5os1 (Opa interacting protein 5, opposite strand 1)
- Gnl3l (guanine nucleotide binding protein nucleolar 3 like)
- Ogfrl1 (opioid growth factor receptor-like 1)
- Tmsb10b (thymosin beta 10b)
- Zscan26 (zinc finger and SCAN domain containing 26)
- Igip (IgA inducing protein)
- Slc25a27 (solute carrier family 25, member 27)
- Ulk2 (unc-51 like kinase 2)
- Rpl27-ps3 (ribosomal protein L27, pseudogene 3)
- Rps11 (ribosomal protein S11)
- Hmgcll1 (3-hydroxymethyl-3-methylglutaryl-Coenzyme A lyase-like 1)
- Scn2b (sodium channel, voltage-gated, type II, beta)
- Ptpn4 (protein tyrosine phosphatase, non-receptor type 4)
- Ogt (O-linked N-acetylglucosamine (GlcNAc) transferase (UDP-N-acetylglucosamine:polypeptide-N-acetylglucosaminyl transferase))
- Gpatch8 (G patch domain containing 8)
- Naca (nascent polypeptide-associated complex alpha polypeptide)
- Eps15 (EGFR pathway substrate 15)
- Dlc1 (deleted in liver cancer 1)
- Paip1 (polyadenylate binding protein-interacting protein 1)
- Zfp846 (zinc finger protein 846)
- Cdr1os (cerebellar degeneration related antigen 1, opposite strand)
- Pdxp (pyridoxal (pyridoxine, vitamin B6) phosphatase)
- Bend6 (BEN domain containing 6)
- Slc24a2 (solute carrier family 24 (sodium/potassium/calcium exchanger), member 2)
- Cenpv (centromere protein V)
- Igf2bp3 (insulin-like growth factor 2 mRNA binding protein 3)
- Zfp512 (zinc finger protein 512)
- 1500011B03Rik (RIKEN cDNA 1500011B03 gene)
- Cyrib (CYFIP related Rac1 interactor B)
- Araf (Araf proto-oncogene, serine/threonine kinase)
- Cpeb3 (cytoplasmic polyadenylation element binding protein 3)
- Iqsec1 (IQ motif and Sec7 domain 1)
- Pde4a (phosphodiesterase 4A, cAMP specific)
- Bicd1 (BICD cargo adaptor 1)
- Ftx (Ftx transcript, Xist regulator, non-protein coding)
- Polr2m (polymerase (RNA) II (DNA directed) polypeptide M)
- Eef1g (eukaryotic translation elongation factor 1 gamma)
- Rps9 (ribosomal protein S9)
- Gm10684 (predicted gene 10684)
- Rps18 (ribosomal protein S18)
- Mxi1 (MAX interactor 1, dimerization protein)

Gene set: Mouse 181 L2/3 IT CTX
